# GO0045930 negative regulation of mitotic cell cycle

Organism: Rattus norvegicus
Source: miEAA, miRWalk GO mature

microRNAs (6):
- rno-miR-1-3p
- rno-miR-15b-5p
- rno-miR-16-5p
- rno-miR-221-3p
- rno-miR-222-3p
- rno-miR-23b-3p
